microRNA set: G1/S DNA Damage Checkpoints
Species: Homo sapiens
Database: miEAA, miRPathDB Reactome mature

microRNAs (45):
hsa-miR-3117-5p hsa-miR-376c-3p hsa-miR-301b-3p hsa-miR-200c-5p hsa-miR-3666 hsa-miR-449a hsa-miR-615-3p hsa-miR-16-5p hsa-miR-15a-5p hsa-miR-499a-5p hsa-miR-503-5p hsa-miR-454-3p hsa-miR-130a-3p hsa-miR-6074 hsa-miR-651-3p hsa-miR-185-5p hsa-miR-24-3p hsa-miR-331-3p hsa-miR-423-3p hsa-miR-572 hsa-miR-212-3p hsa-miR-186-5p hsa-miR-6078 hsa-miR-10b-5p hsa-miR-365a-3p
hsa-miR-1180-3p hsa-miR-208b-3p hsa-miR-208a-3p hsa-miR-4295 hsa-miR-324-5p hsa-miR-200a-3p hsa-miR-301a-3p hsa-miR-223-3p hsa-miR-144-5p hsa-miR-92a-3p hsa-miR-653-5p hsa-miR-148a-3p hsa-miR-550a-3p hsa-miR-449b-5p hsa-miR-4504 hsa-miR-4260 hsa-miR-26a-5p hsa-miR-6802-5p hsa-miR-668-5p hsa-miR-5191
